Organism: Xenopus tropicalis
Source: Alliance of Genome Resources disease annotations
Evidence codes: IEA electronic annotation

Associated genes (1):
- ube3b (ubiquitin protein ligase E3B): implicated via orthology, IEA based on UBE3B (Hsa), Ube3b (Mmu)

Disease: Kaufman oculocerebrofacial syndrome
A syndromic intellectual disability characterized by developmental delay, growth retardation with a small head circumference, facial dysmorphisms, and low cholesterol levels that has material basis in homozygous or compound heterozygous mutation in the UBE3B gene on chromosome 12q24.11.
Identifier: DOID:0111456
Synonyms: blepharophimosis-ptosis-intellectual disability syndrome; blepharophimosis-ptosis-mental retardation syndrome; BPIDS; BPID syndrome; KOS; oculocerebrofacial syndrome, Kaufman type
Parent terms: is a autosomal recessive disease; is a syndromic intellectual disability; is a blepharophimosis; is a microcephaly; is a syndrome; is a Facies; is a Congenital Limb Deformities
